Tonsil-L2-MBC-like FCRL4+
Homo sapiens, Enrichr library Azimuth 2023

Set type: marker genes of a cell type
Resource: https://azimuth.hubmapconsortium.org/

Genes (9):
DEPDC1, STIL, CLSPN, STMN1, FGR, KIF2C, CDC20, CDCA8, THEMIS2
